microRNA set: Supranuclear Palsy Progressive
Species: Homo sapiens
Database: miEAA, MNDR precursor

microRNAs (12):
- hsa-mir-1184-1
- hsa-mir-124-2
- hsa-mir-124-3
- hsa-mir-151a
- hsa-mir-1972-1
- hsa-mir-203a
- hsa-mir-371a
- hsa-mir-451a
- hsa-mir-486-1
- hsa-mir-509-1
- hsa-mir-663a
- hsa-mir-664a
